microRNA set: GO0007406 negative regulation of neuroblast proliferation
Species: Homo sapiens
Database: miEAA, miRWalk GO mature

microRNAs (42):
- hsa-miR-10a-5p
- hsa-miR-10b-5p
- hsa-miR-30d-5p
- hsa-miR-612
- hsa-miR-16-5p
- hsa-miR-615-3p
- hsa-miR-370-3p
- hsa-miR-222-3p
- hsa-miR-296-3p
- hsa-miR-20a-3p
- hsa-miR-34a-5p
- hsa-miR-485-5p
- hsa-miR-210-3p
- hsa-miR-22-3p
- hsa-miR-30a-5p
- hsa-let-7e-5p
- hsa-miR-125a-5p
- hsa-miR-214-3p
- hsa-miR-608
- hsa-miR-155-5p
- hsa-miR-605-5p
- hsa-miR-150-5p
- hsa-miR-25-3p
- hsa-miR-27a-3p
- hsa-miR-324-5p
- hsa-miR-744-5p
- hsa-miR-504-5p
- hsa-miR-21-5p
- hsa-miR-221-3p
- hsa-miR-769-3p
- hsa-miR-454-3p
- hsa-miR-335-5p
- hsa-miR-205-5p
- hsa-miR-633
- hsa-miR-193b-3p
- hsa-miR-1285-3p
- hsa-miR-1-3p
- hsa-miR-15a-5p
- hsa-miR-380-5p
- hsa-miR-124-3p
- hsa-miR-24-3p
- hsa-miR-125b-5p
